Organism: Gallus gallus
Source: Gene Ontology annotations
Aspect: molecular function
Evidence codes: IBA biological aspect of ancestor; IEA electronic annotation; ISS sequence or structural similarity

Genes annotated directly (4):
- AQP7 (aquaporin 7): enables, IBA
- MIP (major intrinsic protein of lens fiber): enables, ISS; IBA; IEA
- AQP12A (aquaporin 12A): enables, IBA
- LOC100857335 (aquaporin-4-like): enables, IBA

Genes annotated directly: enables, IBA; IEA (8):
- AQP11 (aquaporin 11)
- AQP8 (aquaporin 8)
- AQP1 (aquaporin 1)
- AQP2 (aquaporin 2)
- AQP4 (aquaporin 4)
- AQP5 (aquaporin 5)
- AQP10 (aquaporin 10)
- AQP3 (aquaporin 3)

GO term: water channel activity
Enables the energy-independent facilitated diffusion of water through a transmembrane aqueous pore or channel.
Identifier: GO:0015250
Parent terms: is a water transmembrane transporter activity; is a channel activity
